Organism: Xenopus tropicalis
Source: Gene Ontology annotations
Aspect: molecular function
Evidence codes: IBA biological aspect of ancestor; IEA electronic annotation

Genes annotated directly (1):
- fmo4l: enables, IEA

Genes annotated directly: enables, IEA; IBA (10):
- fmo3 (flavin containing dimethylaniline monoxygenase 3)
- LOC100489408
- fmo2
- fmo5 (flavin containing dimethylaniline monoxygenase 5 gene 1)
- LOC100489254
- fmo1
- LOC100489107
- fmo5.2 (flavin containing dimethylaniline monoxygenase 5 gene 2)
- MGC89174 (MGC89174 protein)
- LOC100492603

GO term: N,N-dimethylaniline monooxygenase activity
Catalysis of the reaction: N,N-dimethylaniline + NADPH + H+ + O2 = N,N-dimethylaniline N-oxide + NADP+ + H2O.
Identifier: GO:0004499
Synonyms: dimethylaniline monooxygenase (N-oxide-forming) activity; methylphenyltetrahydropyridine N-monooxygenase activity
Parent terms: is a oxidoreductase activity, acting on paired donors, with incorporation or reduction of molecular oxygen, NAD(P)H as one donor, and incorporation of one atom of oxygen
